Organism: Arabidopsis thaliana
Source: Gene Ontology annotations
Aspect: biological process
Evidence codes: IMP mutant phenotype

Genes annotated directly (1):
- ARF1A1C (Ras-related small GTP-binding family protein): involved in, IMP PMID:24369434

GO term: response to brefeldin A
Any process that results in a change in state or activity of a cell or an organism (in terms of movement, secretion, enzyme production, gene expression, etc.) as a result of a brefeldin A stimulus.
Identifier: GO:0031001
Parent terms: is a response to antibiotic; is a response to oxygen-containing compound
